GO term: positive regulation of telomere maintenance via telomere lengthening
Species: Bos taurus
Database: Gene Ontology annotations
Description: Any process that activates or increases the frequency, rate or extent of telomere maintenance via telomere lengthening.
Identifier: GO:1904358
Synonyms: up regulation of telomere maintenance via telomere lengthening; up-regulation of telomere maintenance via telomere lengthening; upregulation of telomere maintenance via telomere lengthening
Parent terms: is a positive regulation of telomere maintenance; is a regulation of telomere maintenance via telomere lengthening
Regulates: positively regulates telomere maintenance via telomere lengthening
Child terms with annotated genes: positive regulation of telomere maintenance via telomerase (3)
Aspect: biological process
Evidence codes: IBA biological aspect of ancestor; IEA electronic annotation; ISS sequence or structural similarity

Genes annotated directly (3):
- DHX36 (DEAH-box helicase 36): involved in, ISS; IEA
- RTEL1 (regulator of telomere elongation helicase 1): involved in, IEA
- ATM (ATM serine/threonine kinase): involved in, IBA; IEA

Further genes annotated to more specific terms (3):
PTGES3, HNRNPA1, POT1
